GO term: negative regulation of cardiac muscle cell proliferation
Species: Mus musculus
Database: Gene Ontology annotations
Description: Any process that stops, prevents, or reduces the frequency, rate or extent of cardiac muscle cell proliferation.
Identifier: GO:0060044
Synonyms: negative regulation of heart muscle cell proliferation
Parent terms: is a negative regulation of cell population proliferation; is a negative regulation of cardiac muscle tissue growth; is a regulation of cardiac muscle cell proliferation
Regulates: negatively regulates cardiac muscle cell proliferation
Aspect: biological process
Evidence codes: IEA electronic annotation; IGI genetic interaction; IMP mutant phenotype; ISO sequence orthology; ISS sequence or structural similarity

Genes annotated directly (12):
- Nog (noggin): involved in, IMP PMID:17218603
- Mir1a-1 (microRNA 1a-1): involved in, IGI with RNAcentral:URS000075D8E6_10090 (acts on population of fetal cardiomyocyte) PMID:24481529
- Sav1 (salvador family WW domain containing 1): acts upstream of or within, IMP (negatively regulates cardiac muscle cell proliferation) PMID:21512031
- Pten (phosphatase and tensin homolog): involved in, IGI with RNAcentral:URS000006FDD4_10090 PMID:23575307; IGI with RNAcentral:URS000013D17D_10090 PMID:23575307; ISO; IEA
- Vgll4 (vestigial like family member 4): involved in, IMP PMID:27720608
- Hdac2 (histone deacetylase 2): acts upstream of or within, IMP (negatively regulates cardiac muscle cell proliferation) PMID:17322895
- Tbx5 (T-box 5): involved in, ISS; IEA; ISO
- Trp73 (transformation related protein 73): acts upstream of or within, ISO PMID:18634800
- Cxadr (coxsackie virus and adenovirus receptor): acts upstream of or within, IMP (negatively regulates cardiac muscle cell proliferation) PMID:16543498
- Mir1a-2 (microRNA 1a-2): acts upstream of or within, IMP PMID:17397913 | involved in, IGI with RNAcentral:URS000069B691_10090 (acts on population of fetal cardiomyocyte) PMID:24481529
- Mapk11 (mitogen-activated protein kinase 11): acts upstream of or within, IMP (negatively regulates cardiac muscle cell proliferation) PMID:21768366
- Rbp4 (retinol binding protein 4, plasma): involved in, IMP PMID:12663486

Genes annotated directly: involved in, ISO (6):
- Apc (APC, WNT signaling pathway regulator)
- Cited2 (Cbp/p300-interacting transactivator, with Glu/Asp-rich carboxy-terminal domain, 2)
- Gja1 (gap junction protein, alpha 1)
- Jarid2 (jumonji and AT-rich interaction domain containing 2)
- Kcnk2 (potassium channel, subfamily K, member 2)
- Tgfbr2 (transforming growth factor, beta receptor II)
